Transcription factor: BRPF3 (bromodomain and PHD finger containing 3) (part 1 of 3)
Species: Homo sapiens
Database: TFLink, small- and large-scale evidence

Targets (8669):
A1BG AAAS AACS AADAT AAGAB AAK1 AAMDC AANAT AAR2 AARS2 AARSD1 AASDH AASDHPPT ABAT ABCA2 ABCA3 ABCA4 ABCA5 ABCA7 ABCB10 ABCB6 ABCB7 ABCB8 ABCB9 ABCC11
ABCC5 ABCD1 ABCD3 ABCD4 ABCE1 ABCF1 ABCF2 ABCG4 ABHD10 ABHD11 ABHD12 ABHD14A ABHD14B ABHD15 ABHD16A ABHD17B ABHD18 ABHD2 ABHD4 ABHD6 ABI2 ABITRAM ABL1 ABL2 ABLIM2
ABR ABRAXAS1 ABT1 ABTB1 ABTB3 ACAA1 ACAA2 ACACA ACAD10 ACAD11 ACAD8 ACAD9 ACADM ACADS ACADSB ACADVL ACAP2 ACAP3 ACAT1 ACAT2 ACBD3 ACBD4 ACBD5 ACBD7 ACCS
ACD ACE ACER2 ACHE ACIN1 ACKR2 ACO1 ACO2 ACOT11 ACOT13 ACOT2 ACOT7 ACOT8 ACOT9 ACOX1 ACOX2 ACOX3 ACP1 ACP2 ACP6 ACP7 ACSF2 ACSL1 ACSL3 ACSL4
ACTA2 ACTB ACTN1 ACTN3 ACTN4 ACTR10 ACTR1B ACTR2 ACTR3B ACTR3C ACTR6 ACTR8 ACTRT3 ACVR1 ACVR1B ACVR1C ACVR2A ACVR2B ACY1 ACYP1 ACYP2 ADA ADAM10 ADAM11 ADAM15
ADAM17 ADAM22 ADAM9 ADAMTS17 ADAMTS6 ADAMTS9 ADAMTSL4 ADAMTSL5 ADAP2 ADAR ADARB1 ADAT1 ADAT3 ADCK1 ADCK2 ADCK5 ADCY3 ADCY6 ADCY7 ADCY9 ADD1 ADD3 ADGRA3 ADGRB2 ADGRE3
ADGRE5 ADGRF3 ADGRG6 ADGRL1 ADGRV1 ADH5 ADHFE1 ADI1 ADIPOR1 ADIPOR2 ADISSP ADK ADM ADNP ADNP2 ADPGK ADPRH ADPRHL1 ADPRM ADRM1 ADSL AEBP2 AFDN AFF1 AFG2A
AFG2B AFG3L2 AGA AGAP1 AGAP3 AGBL3 AGBL5 AGFG1 AGK AGL AGO1 AGO3 AGPAT1 AGPAT2 AGPAT3 AGPAT4 AGPAT5 AGRN AHCTF1 AHCY AHCYL1 AHCYL2 AHDC1 AHI1 AHNAK
AHNAK2 AHSA1 AHSA2P AIDA AIF1L AIFM1 AIFM2 AIMP1 AIMP2 AIP AIRIM AJUBA AK1 AK2 AK3 AK4 AK6 AK7 AK8 AK9 AKAP1 AKAP10 AKAP12 AKAP13 AKAP17A
AKAP19 AKAP3 AKAP5 AKAP7 AKAP8 AKAP8L AKAP9 AKIP1 AKIRIN1 AKIRIN2 AKNAD1 AKR1D1 AKR7A2 AKR7A3 AKT1 AKT1S1 AKT2 AKT3 AKTIP ALAD ALAS1 ALDH1A3 ALDH2 ALDH3A2 ALDH4A1
ALDH5A1 ALDH6A1 ALDH7A1 ALDOA ALDOC ALG1 ALG10 ALG10B ALG11 ALG12 ALG13 ALG14 ALG2 ALG3 ALG5 ALG6 ALG9 ALKBH1 ALKBH2 ALKBH3 ALKBH4 ALKBH5 ALKBH6 ALKBH7 ALKBH8
ALMS1 ALOX12B ALPK1 ALS2 ALS2CL ALYREF AMACR AMD1 AMDHD1 AMFR AMIGO1 AMMECR1L AMN1 AMOTL2 AMPD2 AMPD3 AMZ2 ANAPC1 ANAPC10 ANAPC11 ANAPC13 ANAPC15 ANAPC16 ANAPC2 ANAPC4
ANAPC5 ANAPC7 ANG ANGPTL4 ANGPTL6 ANKAR ANKH ANKHD1 ANKIB1 ANKLE2 ANKMY1 ANKMY2 ANKRD10 ANKRD11 ANKRD12 ANKRD13A ANKRD13C-DT ANKRD13D ANKRD16 ANKRD17 ANKRD18A ANKRD23 ANKRD28 ANKRD31 ANKRD33B
ANKRD34A ANKRD36 ANKRD36B ANKRD36C ANKRD37 ANKRD39 ANKRD42 ANKRD46 ANKRD49 ANKRD50 ANKRD52 ANKRD54 ANKRD63 ANKRD9 ANKS1B ANKS3 ANKS6 ANKUB1 ANKZF1 ANO10 ANO7 ANO8 ANP32A ANP32B ANP32E
ANTKMT ANTXR2 ANXA11 ANXA2 ANXA2R ANXA4 ANXA5 ANXA7 AOPEP AP1B1 AP1G1 AP1M1 AP1S2 AP1S3 AP2A1 AP2A2 AP2B1 AP2M1 AP2S1 AP3B1 AP3D1 AP3M1 AP3M2 AP3S1 AP3S2
AP4B1 AP4E1 AP4M1 AP4S1 AP5B1 AP5M1 AP5S1 AP5Z1 APAF1 APBA1 APBA3 APBB1 APBB2 APBB3 APC APC2 APEH APEX1 APEX2 APH1A APH1B API5 APIP APLF APLP2
APMAP APOC1 APOL3 APOLD1 APOM APOO APP APPBP2 APPL1 APPL2 APRT APTX AQP11 AQR ARAF ARAP1 ARAP2 ARAP3 ARB2A ARC AREG AREL1 ARF1 ARF3 ARF4
ARF5 ARF6 ARFGAP1 ARFGAP2 ARFGEF2 ARFGEF3 ARFIP1 ARFIP2 ARFRP1 ARG2 ARGLU1 ARHGAP1 ARHGAP10 ARHGAP11A ARHGAP11B ARHGAP12 ARHGAP17 ARHGAP18 ARHGAP21 ARHGAP22 ARHGAP27 ARHGAP31 ARHGAP32 ARHGAP4 ARHGAP40
ARHGAP42 ARHGAP44 ARHGAP45 ARHGAP5 ARHGAP9 ARHGDIA ARHGEF1 ARHGEF10 ARHGEF10L ARHGEF11 ARHGEF12 ARHGEF17 ARHGEF18 ARHGEF19 ARHGEF2 ARHGEF3 ARHGEF37 ARHGEF39 ARHGEF5 ARHGEF7 ARHGEF9 ARID1A ARID1B ARID2 ARID3A
ARID3B ARID4A ARID4B ARID5A ARID5B ARIH1 ARIH2 ARIH2OS ARK2C ARK2N ARL1 ARL13B ARL14EP ARL15 ARL16 ARL2 ARL2-SNX15 ARL2BP ARL3 ARL4A ARL5A ARL5B ARL6 ARL6IP1 ARL6IP4
ARL6IP5 ARL6IP6 ARL8B ARMC1 ARMC5 ARMC6 ARMC7 ARMC8 ARMC9 ARMCX3 ARMCX4 ARMH4 ARNT ARNT2 ARPC1A ARPC1B ARPC4 ARPC4-TTLL3 ARPC5 ARPC5L ARPIN ARRB1 ARRB2 ARRDC1 ARRDC2
ARRDC3 ARSB ARSD ARSJ ARSK ARV1 ARVCF ASAH1 ASAP1 ASAP2 ASAP3 ASB1 ASB13 ASB3 ASB6 ASB7 ASCC1 ASCC2 ASCC3 ASF1B ASGR1 ASH1L ASH2L ASIC1 ASL
ASMTL ASNS ASPHD1 ASPHD2 ASPSCR1 ASTE1 ASTN2 ASXL1 ATAD1 ATAD2 ATAD2B ATAD3A ATE1 ATF1 ATF3 ATF4 ATF5 ATF6 ATF6B ATF7 ATF7-NPFF ATF7IP ATF7IP2 ATG10 ATG101
ATG12 ATG13 ATG14 ATG16L2 ATG2A ATG2B ATG3 ATG4A ATG4B ATG4C ATG4D ATG7 ATG9A ATIC ATL1 ATL2 ATL3 ATM ATMIN ATN1 ATOSA ATOSB ATOX1 ATP11A ATP13A1
ATP13A2 ATP13A3 ATP13A4 ATP1B1 ATP1B3 ATP23 ATP2A1 ATP2A2 ATP2B1 ATP2B4 ATP2C1 ATP5F1A ATP5F1B ATP5F1C ATP5F1D ATP5F1E ATP5IF1 ATP5MC1 ATP5MC2 ATP5ME ATP5MG ATP5MK ATP5PB ATP5PD ATP5PF
ATP5PO ATP6AP1 ATP6V0A1 ATP6V0A2 ATP6V0B ATP6V0C ATP6V0D1 ATP6V0E1 ATP6V1A ATP6V1B2 ATP6V1D ATP6V1E1 ATP6V1E2 ATP6V1G1 ATP6V1G2 ATP6V1H ATP7B ATP8A1 ATP8B4 ATP9A ATP9B ATPAF1 ATPAF2 ATRAID ATRIP
ATRX ATXN2 ATXN2L ATXN3 ATXN7 ATXN7L1 ATXN7L2 ATXN7L3 AUNIP AUP1 AURKA AURKAIP1 AURKB AVEN AVL9 AVPI1 AXDND1 AXIN2 AXL AZI2 AZIN1 AZIN2 B2M B3GALNT1 B3GALNT2
B3GALT4 B3GALT6 B3GAT1 B3GNT5 B3GNT9 B4GALNT3 B4GALNT4 B4GALT1 B4GALT4 B4GALT5 B4GALT6 B4GALT7 B4GAT1 B9D1 BABAM1 BABAM2 BACH1 BAD BAG1 BAG3 BAG4 BAG5 BAG6 BAHCC1 BAHD1
BAIAP2 BAIAP2L1 BAMBI BANF1 BANP BAP1 BAP18 BARD1 BAX BAZ1A BAZ2A BAZ2B BBIP1 BBLN BBOF1 BBS12 BBS2 BBS4 BBS7 BBX BCAP29 BCAP31 BCAR1 BCAR3 BCAS2
BCAS3 BCAT2 BCCIP BCKDHA BCKDK BCL10 BCL11A BCL2 BCL2A1 BCL2L1 BCL2L11 BCL2L12 BCL2L13 BCL2L2 BCL3 BCL6 BCL7B BCL7C BCL9L BCLAF1 BCOR BCORL1 BCS1L BDH1 BDP1
BEAN1 BECN1 BEGAIN BEND3 BEST3 BET1 BET1L BEX3 BFAR BFSP1 BHLHA15 BHLHE40 BHLHE41 BICD1 BICD2 BICDL1 BICRA BICRAL BIN1 BIRC2 BIRC3 BIRC5 BIRC6 BIVM BKGD
BLCAP BLM BLMH BLOC1S1 BLOC1S2 BLOC1S3 BLOC1S6 BLTP1 BLTP2 BLTP3A BLZF1 BMAL1 BMERB1 BMF BMI1 BMP1 BMP2 BMP2K BMP4 BMP8A BMPR1A BMPR2 BMS1 BNC2 BNIP1
BNIP2 BNIP3L BOD1 BOK BOLA1 BOLA3 BOP1 BORA BORCS5 BORCS7 BORCS7-ASMT BORCS8 BPGM BPHL BPNT1 BPNT2 BPTF BRAF BRAP BRAT1 BRCA1 BRCC3 BRD1 BRD2 BRD3
BRD3OS BRD4 BRD7 BRD8 BRD9 BRF1 BRI3 BRIP1 BRIX1 BRK1 BRME1 BRMS1 BROX BRPF1 BRPF3 BRSK1 BRWD1 BRWD3 BSCL2 BSG BST2 BTBD10 BTBD3 BTBD6 BTBD7
BTBD9 BTF3 BTF3L4 BTG1 BTG2 BTG3 BTK BTN2A2 BTN3A1 BTNL9 BTRC BUB1 BUB3 BUD13 BUD23 BUD31 BYSL BZW1 BZW2 C10orf143 C11orf24 C11orf68 C11orf71 C12orf43 C12orf57
C12orf60 C12orf76 C14orf119 C14orf93 C15orf61 C16orf46 C16orf95 C17orf100 C17orf58 C17orf75 C18orf21 C18orf32 C18orf54 C19orf12 C19orf25 C19orf44 C19orf47 C19orf48P C19orf53 C19orf73 C19orf81 C1D C1orf105 C1orf122 C1orf159
C1orf174 C1orf198 C1orf21 C1orf216 C1orf35 C1orf50 C1orf53 C1orf54 C1orf74 C1QBP C1QTNF6 C1R C1RL C2 C20orf96 C21orf58 C21orf91 C22orf23 C22orf39 C22orf46P C2CD2 C2CD2L C2CD3 C2CD5 C2orf15
C2orf42 C2orf68 C2orf76 C2orf81 C2orf92 C3orf18 C3orf52 C4orf33 C4orf36 C5orf22 C6orf120 C6orf136 C6orf141 C6orf47 C6orf52 C6orf62 C8G C8orf44 C8orf58 C8orf82 C9orf40 C9orf43 C9orf78 C9orf85 CA11
CA13 CA2 CAB39 CAB39L CABLES1 CABLES2 CABP1 CACFD1 CACHD1 CACNA1C CACNA1D CACNA2D4 CACNB3 CACNG8 CACUL1 CACYBP CADM1 CADM4 CADPS2 CAGE1 CALB2 CALCOCO1 CALCOCO2 CALM1 CALM2
CALM3 CALR CALR3 CALU CAMK1D CAMK2D CAMK2G CAMK2N1 CAMK2N2 CAMKK1 CAMKK2 CAMKMT CAMSAP1 CAMSAP2 CAMTA1 CAMTA2 CAND1 CANT1 CANX CAP1 CAP2 CAPG CAPN1 CAPN10 CAPN15
CAPN2 CAPN5 CAPN7 CAPNS1 CAPRIN1 CAPRIN2 CAPS2 CAPZA1 CAPZA2 CAPZB CARD19 CARD6 CARD8 CARD9 CARF CARHSP1 CARINH CARM1 CARMIL1 CARMIL3 CARNMT1 CARS1 CARS2 CASC3 CASD1
CASK CASKIN2 CASP2 CASP3 CASP6 CASP7 CASP9 CAST CASTOR1 CASZ1 CAT CATSPERD CATSPERG CAV1 CAV2 CAVIN1 CAVIN3 CBARP CBFA2T2 CBFA2T3 CBFB CBLL1 CBLN3 CBR4 CBX1
CBX2 CBX3 CBX4 CBX5 CBX6 CBX7 CBX8 CBY1 CC2D1A CC2D2A CC2D2B CCAR2 CCDC102A CCDC102B CCDC106 CCDC107 CCDC110 CCDC112 CCDC117 CCDC121 CCDC122 CCDC124 CCDC125 CCDC126 CCDC127
CCDC134 CCDC136 CCDC137 CCDC138 CCDC142 CCDC146 CCDC149 CCDC15 CCDC150 CCDC157 CCDC159 CCDC163 CCDC170 CCDC18 CCDC183 CCDC191 CCDC196 CCDC22 CCDC24 CCDC25 CCDC28A CCDC28A-AS1 CCDC28B CCDC3 CCDC34
CCDC38 CCDC40 CCDC42 CCDC43 CCDC47 CCDC51 CCDC57 CCDC59 CCDC6 CCDC66 CCDC7 CCDC71L CCDC77 CCDC78 CCDC82 CCDC83 CCDC85C CCDC86 CCDC87 CCDC88A CCDC88B CCDC88C CCDC9 CCDC90B CCDC91
CCDC92 CCDC97 CCHCR1 CCM2 CCN1 CCN2 CCNB1 CCNB1IP1 CCNB2 CCNB3 CCNC CCND1 CCND2 CCND3 CCNDBP1 CCNE1 CCNE2 CCNF CCNG1 CCNG2 CCNI CCNJL CCNK CCNL1 CCNL2
CCNO CCNQ CCNT1 CCNT2 CCNYL1 CCP110 CCPG1 CCR10 CCRL2 CCS CCSER2 CCT3 CCT4 CCT5 CCT6A CCT6B CCT7 CCT8 CCZ1B CD151 CD164 CD24 CD274 CD276 CD2AP
CD2BP2 CD320 CD40 CD44 CD46 CD47 CD55 CD58 CD59 CD63 CD68 CD72 CD81 CD82 CD83 CD8A CD9 CDAN1 CDC123 CDC14A CDC14B CDC16 CDC20 CDC20B CDC23
CDC25B CDC25C CDC26 CDC27 CDC37 CDC37L1 CDC42 CDC42BPA CDC42BPB CDC42BPG CDC42EP1 CDC42EP2 CDC42EP4 CDC42SE1 CDC42SE2 CDC45 CDC50A CDC5L CDC6 CDCA2 CDCA3 CDCA4 CDCA5 CDCA7 CDCA7L
CDCA8 CDH24 CDHR2 CDHR3 CDIN1 CDIPT CDK11A CDK11B CDK12 CDK13 CDK17 CDK2 CDK2AP1 CDK4 CDK5R1 CDK5RAP1 CDK5RAP2 CDK5RAP3 CDK6 CDK7 CDK9 CDKAL1 CDKL1 CDKL3 CDKL5
CDKN1A CDKN1B CDKN1C CDKN2A CDKN2AIP CDKN2B CDKN2C CDKN3 CDNF CDPF1 CDR2 CDS1 CDS2 CDT1 CDV3 CDX2 CEBPA CEBPD CEBPG CEBPZ CELF1 CELSR2 CELSR3 CEMIP2 CEMP1
CENATAC CENPA CENPBD1P CENPE CENPH CENPK CENPL CENPM CENPN CENPP CENPQ CENPS CENPS-CORT CENPT CENPU CENPV CENPW CENPX CEP104 CEP112 CEP120 CEP128 CEP131 CEP152 CEP164
CEP170B CEP19 CEP192 CEP250 CEP290 CEP295 CEP43 CEP44 CEP55 CEP57 CEP57L1 CEP63 CEP68 CEP76 CEP78 CEP83 CEP85 CEP95 CEPT1 CERCAM CERKL CERS5 CERT1 CES2 CES3
CETN2 CETN3 CFAP119 CFAP20 CFAP206 CFAP210 CFAP298 CFAP298-TCP10L CFAP36 CFAP410 CFAP418 CFAP43 CFAP52 CFAP57 CFAP61 CFAP65 CFAP68 CFAP69 CFAP96 CFAP97 CFAP99 CFDP1 CFL1 CFL2 CFLAR
CGGBP1 CHAC2 CHAF1A CHAF1B CHAMP1 CHCHD1 CHCHD10 CHCHD2 CHCHD4 CHCHD6 CHCHD7 CHCT1 CHD1 CHD1L CHD2 CHD7 CHD8 CHD9 CHDH CHEK1 CHEK2 CHERP CHFR CHIC2 CHKA
CHKB CHKB-CPT1B CHLSN CHM CHML CHMP1B CHMP2B CHMP3 CHMP4A CHMP5 CHMP6 CHMP7 CHN2 CHP1 CHPF CHPF2 CHPT1 CHRAC1 CHRD CHRNA7 CHRNB1 CHRNB2 CHST12 CHSY1 CHTF18
CHTF8 CIAO1 CIAO2A CIAPIN1 CIART CIB2 CIBAR1 CIC CIDEB CILK1 CIMAP1B CIMIP5 CIMIP6 CINP CIPC CIRBP CIRSR CISD2 CISD3 CISH CIT CITED1 CIZ1 CKAP2 CKAP2L
CKAP4 CKAP5 CKLF CKLF-CMTM1 CKS2 CLASP2 CLASRP CLBA1 CLCC1 CLCN2 CLCN3 CLCN5 CLCN6 CLCN7 CLDN12 CLDN23 CLDN6 CLDND1 CLDND2 CLEC16A CLEC2B CLHC1 CLINT1 CLIP1 CLK1
CLK2 CLK3 CLMB CLMN CLN5 CLN8 CLNS1A CLOCK CLP1 CLPB CLPP CLPTM1 CLPTM1L CLPX CLSTN3 CLTA CLTB CLTC CLTCL1 CLU CLUH CMBL CMC2 CMC4 CMPK2
CMSS1 CMTM3 CMTR2 CNBD2 CNBP CNDP2 CNEP1R1 CNGA1 CNIH2 CNIH3 CNIH4 CNN2 CNN3 CNNM3 CNNM4 CNOT2 CNOT3 CNOT7 CNOT8 CNOT9 CNP CNPPD1 CNPY2 CNPY4 CNST
CNTD1 CNTNAP1 CNTRL CNTROB COA1 COA3 COA4 COA5 COA6 COA7 COA8 COASY COBLL1 COG1 COG2 COG3 COG4 COG5 COG8 COIL COL27A1 COMMD1 COMMD10 COMMD2 COMMD3
COMMD3-BMI1 COMMD4 COMMD5 COMMD6 COMMD7 COMMD9 COMT COP1 COPA COPB1 COPB2 COPE COPG1 COPG2 COPRS COPS2 COPS3 COPS4 COPS5 COPS6 COPS7A COPS7B COPS8 COPS9 COPZ1
COPZ2 COQ10A COQ2 COQ3 COQ4 COQ5 COQ6 COQ7 COQ8A COQ8B COQ9 CORO1B CORO1C CORO2A CORO2B CORO7 COTL1 COX10 COX11 COX14 COX15 COX16 COX17 COX18 COX20
COX4I1 COX5A COX5B COX6A1 COX6B1 COX7A2 COX7A2L COX8A COXFA4 CPAP CPD CPEB2 CPEB3 CPEB4 CPLANE2 CPLX1 CPNE1 CPNE7 CPOX CPS1 CPSF1 CPSF2 CPSF3 CPSF7 CPT1A
CPT2 CPTP CPVL CPZ CRABP2 CRACD CRACDL CRACR2A CRACR2B CRADD CRAMP1 CRAT CRBN CREB1 CREB3 CREB3L2 CREB3L4 CREBBP CREBRF CREBZF CRELD1 CRELD2 CREM CRHR1 CRIM1
CRIP2 CRIPAK CRIPT CRK CRLF1 CRLF3 CRLS1 CROT CRPPA CRTAP CRTC1 CRTC3 CRYGS CRYL1 CRYZ CSAD CSE1L CSF1 CSGALNACT2 CSK CSKMT CSMD3 CSNK1A1 CSNK1D CSNK1E
CSNK1G2 CSNK2A1 CSNK2A2 CSNK2B CSPG5 CSPP1 CSRNP2 CSRP1 CSRP2 CST3 CSTB CSTF1 CSTF2 CSTF2T CSTF3 CSTPP1 CT62 CTBP1 CTBP2 CTC1 CTCF CTDNEP1 CTDP1 CTDSP1 CTDSP2
CTDSPL CTDSPL2 CTH CTIF CTNNA1 CTNNB1 CTNNBL1 CTNND1 CTNS CTPS1 CTPS2 CTR9 CTSA CTSB CTSD CTSH CTSO CTSV CTSZ CTTN CTTNBP2 CTU1 CTU2 CUEDC1 CUL2
CUL3 CUL4A CUL4B CUL7 CUL9 CUTA CUTC CUX1 CWC22 CWC25 CWC27 CXCL16 CXCL2 CXCL3 CXorf38 CXorf58 CXXC1 CXXC5 CYB561 CYB561A3 CYB561D2 CYB5A CYB5B CYB5D1 CYB5D2
CYB5R1 CYB5R3 CYB5R5 CYBC1 CYC1 CYFIP2 CYLD CYP20A1 CYP26B1 CYP2E1 CYP2R1 CYP2U1 CYP39A1 CYP46A1 CYP4V2 CYP51A1 CYREN CYRIB CYSRT1 CYSTM1 CYTH1 CYTH2 CZIB D2HGDH DAAM1
DAB1 DAB2IP DACH1 DACT1 DAGLA DAGLB DALRD3 DAO DAP DAP3 DAPK2 DAPK3 DARS1 DARS2 DAXX DAZAP1 DAZAP2 DBF4 DBI DBN1 DBNDD2 DBNL DBR1 DBT DCAF10
DCAF11 DCAF12 DCAF13 DCAF15 DCAF16 DCAF17 DCAF4 DCAF5 DCAF6 DCAF7 DCAF8 DCAKD DCBLD2 DCK DCLK2 DCLRE1A DCLRE1B DCLRE1C DCP1A DCP2 DCPH1 DCPS DCTD DCTN1 DCTN4
DCTN5 DCTN6 DCTPP1 DCUN1D2 DCUN1D4 DCUN1D5 DCXR DDA1 DDAH1 DDAH2 DDB1 DDB2 DDHD1 DDHD2 DDI2 DDIAS DDIT3 DDIT4 DDN DDOST DDX11 DDX17 DDX19A DDX19B DDX21
DDX23 DDX24 DDX27 DDX31 DDX39B DDX3X DDX41 DDX42 DDX46 DDX47 DDX49 DDX5 DDX50 DDX51 DDX52 DDX54 DDX56 DDX59 DDX6 DDX60L DEAF1 DECR2 DEDD DEDD2 DEF6
DEF8 DELE1 DENND10 DENND11 DENND2B DENND3 DENND4A DENND5A DENND5B DENND6A DENND6B DENR DEPDC1 DEPDC1B DEPDC4 DEPDC5 DERL1 DERL2 DERPC DESI2 DET1 DEXI DFFA DFFB DGAT1
DGAT2 DGCR6L DGCR8 DGKA DGKD DGKE DGKH DGKI DGKQ DGLUCY DHCR7 DHDDS DHDH DHFR DHFR2 DHODH DHRS1 DHRS12 DHRS13 DHRS3 DHRSX DHTKD1 DHX15 DHX29 DHX30
DHX33 DHX35 DHX36 DHX38 DHX40 DHX57 DIABLO DIAPH1 DIAPH2 DIAPH3 DICER1 DIDO1 DIMT1 DIP2A DIP2B DIP2C DIPK1A DIPK2A DIS3 DIS3L DIS3L2 DISC1 DISP2 DKC1 DKKL1
DLAT DLC1 DLEU1 DLG1 DLG2 DLG3 DLG4 DLG5 DLGAP5 DLL1 DLL4 DLX1 DLX2 DLX4 DMAC2L DMAP1 DMKN DMRT2 DMRTA2 DMTF1 DMTN DMWD DMXL1 DMXL2 DNAAF1
DNAAF10 DNAAF11 DNAAF19 DNAAF4 DNAAF5 DNAAF8 DNAH2 DNAH7 DNAI1 DNAI4 DNAJA1 DNAJA2 DNAJA3 DNAJA4 DNAJB1 DNAJB11 DNAJB12 DNAJB13 DNAJB14 DNAJB2 DNAJB4 DNAJB5 DNAJB6 DNAJB9 DNAJC1
DNAJC10 DNAJC12 DNAJC14 DNAJC17 DNAJC25 DNAJC25-GNG10 DNAJC27 DNAJC28 DNAJC30 DNAJC4 DNAJC5 DNAJC6 DNAJC7 DNAJC9 DNAL1 DNASE1 DNER DNLZ DNM1 DNM1L DNM2 DNMT1 DNMT3A DNMT3B DNPEP
DNTTIP1 DNTTIP2 DOC2A DOC2B DOCK4 DOCK5 DOCK6 DOCK7 DOCK9 DOHH DOK1 DOLK DOLPP1 DONSON DOT1L DPAGT1 DPCD DPF1 DPF3 DPH1 DPH2 DPH3 DPH5 DPH6 DPH7
DPM1 DPP3 DPP7 DPP9 DPY19L1 DPY19L3 DPY19L4 DPY30 DPYSL2 DRAM2 DRAP1 DRC10 DRC3 DRC4 DRC8 DRC9 DRG1 DRG2 DROSHA DSCC1 DSE DSG2 DSN1 DST DSTN
DTD1 DTL DTNB DTNBP1 DTWD1 DTWD2 DTX2 DTX3L DTX4 DTYMK DUS2 DUS3L DUS4L DUSP10 DUSP11 DUSP14 DUSP16 DUSP18 DUSP19 DUSP2 DUSP22 DUSP28 DUSP4 DUSP5 DUSP6
DUSP7 DUSP8 DUT DVL1 DVL2 DVL3 DXO DYNC1I2 DYNC1LI1 DYNC2H1 DYNC2I1 DYNC2I2 DYNLL1 DYNLRB1 DYNLT1 DYNLT2 DYNLT3 DYRK1A DYRK2 DYRK3 DYRK4 DYSF DZANK1 DZIP1L DZIP3
E2F2 E2F3 E2F4 E2F5 E2F6 E2F7 E4F1 EAF1 EAF2 EARS2 EBAG9 EBF4 EBNA1BP2 ECD ECE1 ECE2 ECH1 ECHDC1 ECHDC2 ECI1 ECI2 ECM1 ECSIT EDC3 EDC4
EDEM1 EDEM2 EDF1 EEA1 EEF1A1 EEF1AKMT1 EEF1AKMT3 EEF1AKMT4 EEF1AKMT4-ECE2 EEF1B2 EEF1D EEF1E1 EEF1E1-BLOC1S5 EEF1G EEF2 EEF2K EEF2KMT EEFSEC EEIG1 EEIG2 EEPD1 EFCAB11 EFCAB13 EFCAB14 EFCAB5
EFCAB6 EFCAB7 EFEMP2 EFHB EFHC1 EFHD1 EFHD2 EFL1 EFNA1 EFNA3 EFNA5 EFNB2 EFTUD2 EGLN2 EGR2 EGR3 EHBP1 EHBP1L1 EHD1 EHD2 EHD4 EHHADH EHMT1 EHMT2 EI24
EIF1 EIF1AD EIF1AX EIF1B EIF2A EIF2AK1 EIF2AK4 EIF2B1 EIF2B2 EIF2B3 EIF2B4 EIF2B5 EIF2D EIF2S1 EIF2S2 EIF2S3 EIF3A EIF3D EIF3E EIF3F EIF3G EIF3H EIF3I EIF3J EIF3K
EIF3L EIF3M EIF4A1 EIF4A2 EIF4A3 EIF4B EIF4E EIF4E2 EIF4E3 EIF4EBP1 EIF4EBP2 EIF4ENIF1 EIF4G1 EIF4G2 EIF4G3 EIF4H EIF5 EIF5A EIF5B EIF6 EIPR1 ELAC2 ELAVL1 ELF1 ELF2
ELL2 ELL3 ELMO2 ELMOD2 ELOA ELOB ELOC ELOF1 ELOVL1 ELOVL6 ELOVL7 ELP1 ELP2 ELP3 ELP4 ELP5 ELP6 EMB EMC2 EMC3 EMC4 EMC7 EMC8 EMC9 EMD
EME1 EME2 EMG1 EML2 EML3 EML5 EML6 EMP1 EMP3 EMSY ENAH ENC1 ENDOV ENGASE ENKUR ENO2 ENO3 ENO4 ENOPH1 ENOSF1 ENPP3 ENSA ENTPD4 ENTPD6 ENTR1
ENY2 EOGT EOLA1 EOLA2 EP300 EP400P1 EPAS1 EPB41 EPB41L1 EPB41L2 EPC1 EPC2 EPHA10 EPHA2 EPHB2 EPHB4 EPHX1 EPHX2 EPHX4 EPM2A EPN1 EPOR EPRS1 EPS15L1 EPS8
EPS8L1 ERAL1 ERAP1 ERBB2 ERBB3 ERBIN ERC1 ERCC1 ERCC4 ERCC6 ERCC6L2 ERCC8 ERF ERFE ERG28 ERGIC2 ERGIC3 ERH ERI1 ERI2 ERI3 ERICH1 ERICH5 ERICH6 ERLIN1
ERLIN2 ERMAP ERMARD ERN1 ERO1B ERP29 ERP44 ERRFI1 ERVK3-1 ESCO2 ESF1 ESR2 ESRP2 ESRRA ESYT1 ESYT2 ETF1 ETFA ETFB ETFBKMT ETFDH ETHE1 ETNK1 ETS1 ETV1
ETV2 ETV4 ETV6 EVA1C EVI5 EVI5L EWSR1 EXD1 EXD3 EXO1 EXO5 EXOC2 EXOC3 EXOC4 EXOC5 EXOC6B EXOC7 EXOC8 EXOG EXOSC10 EXOSC3 EXOSC4 EXOSC5 EXOSC6 EXOSC7
EXOSC8 EXOSC9 EXT1 EXT2 EXTL2 EXTL3 EZH2 EZR F12 F8 FAABTP FAAH FAAP100 FAAP20 FAAP24 FABP5 FADD FADS2 FADS3 FAF1 FAF2 FAHD1 FAHD2A FAIM FAM110A
FAM111A FAM111B FAM114A2 FAM117A FAM117B FAM120A FAM120AOS FAM120B FAM120C FAM131A FAM133B FAM13A FAM13B FAM149A FAM149B1 FAM161A FAM161B FAM162A FAM168A FAM168B FAM171A2 FAM171B FAM174A FAM174B FAM174C
FAM177A1 FAM185A FAM187A FAM193A FAM193B FAM199X FAM204A FAM20B FAM216A FAM217B FAM219B FAM220A FAM221B FAM222A FAM222B FAM227A FAM227B FAM228B FAM229B FAM241B FAM24B FAM3A FAM43A FAM47E FAM50A
FAM53A FAM53B FAM53C FAM76B FAM78A FAM78B FAM81A FAM89A FAM89B FAM91A1 FAN1 FANCA FANCB FANCC FANCG FANCM FANK1 FAR2 FARP2 FARS2 FARSA FAS FASN FASTK FASTKD1
FASTKD2 FASTKD3 FAT1 FAU FAXDC2 FBF1 FBH1 FBL FBRS FBXL12 FBXL13 FBXL14 FBXL15 FBXL18 FBXL19 FBXL2 FBXL20 FBXL3 FBXL5 FBXL6 FBXL8 FBXL9P FBXO10 FBXO11 FBXO15
FBXO2 FBXO21 FBXO22 FBXO24 FBXO28 FBXO3 FBXO30 FBXO31 FBXO32 FBXO33 FBXO36 FBXO38 FBXO4 FBXO41 FBXO42 FBXO44 FBXO48 FBXO5 FBXO7 FBXO8 FBXO9 FBXW11 FBXW2 FBXW4 FBXW5
FBXW7 FBXW9 FCF1 FCHO2 FCHSD2 FCSK FDFT1 FDPS FDX2 FDXACB1 FDXR FECH FEM1B FEN1 FER FERMT1 FERRY3 FEZ2 FGD4 FGD6 FGF1 FGF18 FGF9 FGFR1 FGFR2
FGFR3 FGFR4 FGFRL1 FGGY FH FHAD1 FHDC1 FHIP1A FHIP1B FHIT FHOD1 FIBCD1 FICD FIG4 FIGNL1 FILIP1L FIP1L1 FIRRM FIS1 FITM2 FIZ1 FJX1 FKBP11 FKBP14 FKBP15
FKBP1A FKBP2 FKBP3 FKBP4 FKBP5 FKBP7 FKBP8 FKBP9 FKRP FLAD1 FLCN FLII FLNA FLOT1 FLOT2 FLT3LG FLVCR1 FLVCR2 FLYWCH1 FMC1 FMNL2 FMNL3 FMO5 FMR1 FN3K
FNBP4 FNDC3A FNDC4 FNIP1 FNIP2 FNTA FNTB FOCAD FOS FOSB FOSL2 FOXD1 FOXF1 FOXJ2 FOXJ3 FOXK1 FOXK2 FOXL1 FOXN2 FOXN3 FOXO1 FOXO3 FOXO6 FOXP1 FOXP4
FOXRED1 FOXRED2 FPGS FPGT FRAS1 FRAT1 FRG1 FRMD4A FRMD5 FRMD8 FRRS1 FRS2 FRS3 FRYL FSAF1 FSCN1 FSD1L FSIP1 FST FSTL3 FTCD FTH1 FTL FTSJ1 FTSJ3
FUBP1 FUBP3 FUCA1 FUCA2 FUNDC1 FUNDC2 FURIN FUS FUT8 FXN FXYD5 FYN FYTTD1 FZD2 FZD3 FZD5 FZD6 FZD7 FZD8 FZR1 G0S2 G2E3 G3BP1 G3BP2 G6PC3
G6PD GAA GAB1 GAB2 GABARAPL1 GABARAPL2 GABBR1 GABPA GABPB1 GABPB2 GAD1 GADD45A GADD45G GAK GALE GALK1 GALM GALNS GALNT1 GALNT10 GALNT11 GALNT12 GALNT18 GALNT2 GALNT4
GALNT6 GALNT7 GALT GAN GANC GAPDH GAPVD1 GAREM1 GARNL3 GARRE1 GART GAS1 GAS2 GAS2L1 GAS2L3 GATA4 GATA6 GATAD2A GATAD2B GATC GATD1 GATM GBA2 GBP3 GCA
GCAT GCC2 GCDH GCFC2 GCH1 GCLC GCLM GCN1 GCNT1 GDAP1 GDAP2 GDE1 GDF11 GDF15 GDF5 GDF9 GDI1 GDI2 GDPD5 GDPGP1 GEM GEMIN2 GEMIN4 GEMIN6 GEMIN7
GEMIN8 GEN1 GET1 GET4 GFER GFI1 GFI1B GFM1 GFM2 GFOD1 GFOD2 GFPT1 GFUS GGA1 GGA2 GGA3 GGACT GGCT GGCX GGH GGN GGNBP2 GGPS1 GHDC GID4
GID8 GIN1 GINS1 GINS2 GINS3 GINS4 GIPC1 GIPC2 GIT1 GIT2 GK GK5 GKAP1 GLB1 GLB1L GLCCI1 GLCE GLE1 GLG1 GLI1 GLIPR1 GLMN GLMP GLRX GLRX5
GLS2 GLT8D1 GLT8D2 GLTP GLUD1 GLUL GLYCTK GLYR1 GM2A GMCL1 GMDS GMEB1 GMEB2 GMFB GMFG GMNC GMNN GMPPA GMPPB GMPR2 GNA11 GNA13 GNA15 GNAI2 GNAI3
GNAL GNAQ GNAS GNAT2 GNAZ GNB1 GNB1L GNB2 GNB5 GNE GNG12 GNG5 GNG7 GNL1 GNL3 GNPDA1 GNPDA2 GNPTAB GNPTG GOLGA1 GOLGA2 GOLGA3 GOLGA4 GOLGA5 GOLGA7B
GOLGA8A GOLGA8B GOLGB1 GOLIM4 GOLM1 GOLM2 GOLPH3 GOLPH3L GOLT1B GON4L GON7 GORAB GORASP1 GORASP2 GOSR1 GOSR2 GOT1 GOT2 GPAA1 GPAM GPANK1 GPATCH11 GPATCH2 GPATCH2L GPATCH3
GPBP1 GPBP1L1 GPC1 GPC2 GPCPD1 GPHN GPHRA GPI GPLD1 GPN1 GPN2 GPN3 GPR107 GPR135 GPR137 GPR137C GPR153 GPR155 GPR160 GPR161 GPR162 GPR19 GPR21 GPRC5A GPRIN1
GPS1 GPS2 GPSM2 GPSM3 GPT2 GPX4 GPX8 GRAMD1A GRAMD1C GRAMD2B GRB10 GRB2 GRHL1 GRHPR GRIN1 GRINA GRK4 GRK6 GRM8 GRN GRPEL1 GRSF1 GRTP1 GRWD1 GSAP
